# GO0003923 gpi anchor transamidase activity

Organism: Mus musculus
Source: miEAA, miRWalk GO mature

microRNAs (3):
mmu-let-7b-5p mmu-miR-301b-3p mmu-miR-30e-5p
